TRMT61A
Homo sapiens, miEAA, miRTarBase mature

microRNAs (3):
- hsa-miR-92a-3p
- hsa-miR-769-5p
- hsa-miR-342-3p
